microRNA set: GO0050819 negative regulation of coagulation
Species: Mus musculus
Database: miEAA, miRWalk GO mature

microRNAs (6):
- mmu-miR-324-3p
- mmu-miR-19b-3p
- mmu-miR-301b-3p
- mmu-miR-124-3p
- mmu-miR-451a
- mmu-miR-1a-3p
